Organism: Mus musculus
Source: Mouse Genome Informatics, Mammalian Phenotype annotations of single-gene genotypes

Genes whose perturbation gives this phenotype (2):
- Tbx4 (T-box 4): Tbx4<tm1.1Kng>/Tbx4<tm1.1Kng> PMID:18579682
- Zeb1 (zinc finger E-box binding homeobox 1): Zeb1<tm2Yhi>/Zeb1<tm2Yhi> PMID:9389660

Phenotype: patellar dislocation
complete displacement of the patella (kneecap) from its normal position in the patellofemoral groove (trochlea), the V-shaped notch on the front of the femur; the most common direction for a dislocated patella is lateral
Identifier: MP:0030860
Synonyms: dislocated kneecap; dislocated patella; dislocated patellae; patellar luxation
Parent terms: is a abnormal patella morphology; is a joint dislocation
